# protein stabilization

Organism: Xenopus laevis
Source: Gene Ontology annotations
Aspect: biological process
Evidence codes: IEA electronic annotation; IMP mutant phenotype; ISS sequence or structural similarity

Any process involved in maintaining the structure and integrity of a protein and preventing it from degradation or aggregation.

Genes annotated directly (2):
- elp3.L (elongator acetyltransferase complex subunit 3 L homeolog): acts upstream of or within, IMP PMID:27189455
- dvl2.L (dishevelled segment polarity protein 2 L homeolog): acts upstream of or within, IMP PMID:10427095

Genes annotated directly: acts upstream of or within, IEA (6):
- cdc37.S (cell division cycle 37 S homeolog)
- pin1.L (peptidylprolyl cis/trans isomerase, NIMA-interacting 1 L homeolog)
- pin1.S (peptidylprolyl cis/trans isomerase, NIMA-interacting 1 S homeolog)
- syvn1.L (synoviolin 1 L homeolog)
- syvn1.S (synoviolin 1 S homeolog)
- wfs1.L (Wolfram syndrome 1 (wolframin) L homeolog)

Genes annotated directly: acts upstream of or within, ISS (11):
- bag6.L (BAG cochaperone 6 L homeolog)
- bag6.S (BAG cochaperone 6 S homeolog)
- cblb.L (Cbl proto-oncogene B, E3 ubiquitin protein ligase L homeolog)
- cblb.S (Cbl proto-oncogene B, E3 ubiquitin protein ligase S homeolog)
- gapdh.S (glyceraldehyde-3-phosphate dehydrogenase S homeolog)
- glmp.L (glycosylated lysosomal membrane protein L homeolog)
- glmp.S (glycosylated lysosomal membrane protein S homeolog)
- naa30.S (N(alpha)-acetyltransferase 30, NatC catalytic subunit S homeolog)
- pik3r1.S (phosphoinositide-3-kinase regulatory subunit 1 S homeolog)
- tesc.L (tescalcin L homeolog)
- znf207.S (zinc finger protein 207 S homeolog)

Identifier: GO:0050821
Synonyms: positive regulation of protein stability; protein stabilisation
Parent terms: is a regulation of protein stability
